Transcription factor: ZNF789 (zinc finger protein 789)
Species: Homo sapiens
Database: ChEA3 tissue library, liver
Content: genes co-expressed with the factor in samples of this tissue

Co-expressed genes (300):
ZNF767P, POLE, MDM4, N4BP2L2, ZNF445, RBM28, ZNF562, SHISA9, SUGP2, CFLAR, REV1, ZNF37BP, NPIPB4, NOPCHAP1, KMT2C, RPAP2, MIPOL1, ASTN2, CYB5R5, NIBAN3, ZNF493, IFT172, PRPF3, KPNA5, SREK1,
NKTR, ZNF266, ZNF8, AHSA2P, ZNF780B, POLR2J3, RP11-188C12.2, PCF11, NPIPB5, DMTF1, MPHOSPH9, MDN1, TRIM52, ZSCAN30, CEP95, RBM33, MPV17L, ZNF700, ZNF621, S100PBP, TAF8, PNISR, DDX50P1, CCDC150, TFAP4,
HLA-DQA1, FRK, NASP, ATP9B, ARID1B, ADAT2, CCDC14, ABI2, SPDYE16, FAM241A, ARGFXP2, ZFC3H1, PRP4K, UBN2, NPIPB9, SFT2D2, GEN1, KIAA1328, SFSWAP, ATXN3, SMG1, ZNF207, HNRNPH1, FSIP2, SZT2,
LUC7L, INTU, STAG3L5P, OGT, TBC1D8B, ALMS1, AGO3, ZNF101, LUC7L3, GABPB2, HPS4, HECTD4, ZNF26, BLOC1S6, REV3L, NPIPB3, PASK, SFPQ, THOC1, SRRM2, TMEM45A, ZNF514, TRIM66, NOL9, HERC1,
CASP10, KNTC1, TET3, NFATC2IP, TRA2A, GTF2IP20, SPEN, BRIP1, RBM25, PAXIP1, EP400P1, MRE11, TNRC6A, KMT2A, ENOSF1, ZCCHC8, CCDC125, CCDC66, DDX11, POLG2, POGZ, ORC2, ORC4, ZNF589, ZNF594,
DCDC2B, NUP43, CPSF6, ZNF440, KLHDC4, TRA2B, MAVS, VPS13B, SETD2, C6orf163, RSRC2, NEDD4, LRBA, XRCC2, RP11-274B21.1, LY6G5B, PSME4, STARD9, ANKRD36, ZNF84, TBCK, AP000769.1, SMG1P3, RIF1, APOL4,
PACRGL, WDPCP, PTBP2, DCAF16, AC013474.4, GOLGA2P5, KANSL1, ANKHD1, ZNF850, BRAF, ATAD5, RBM39, CCDC144BP, MORC4, WDR31, C8orf44, SLC24A1, CATSPER2, FAM228B, AFG2A, RP11-347C12.1, CNKSR3, ZNF397, RBM26, ATG16L2,
PPP1R3E, ZFP14, AFF1, WDR33, CEP43, CIITA, KANSL1L, SMAD2, SMC6, KRIT1, ADAMTSL3, HTN1, PNN, NIPBL, STAG3L2, PPWD1, IZUMO1, SPDYE10, METTL8, CHD2, ARID2, ZNF587B, OR7E128P, AC079807.3, RP11-631M6.3,
ATAD2B, RPL7P7, TAF1, RECQL5, SMG1P1, ZNF736, SHPRH, NRIP2, PEAK1, ZNF875, PCSK7, NAIP, CENPP, MAPKAPK5, ZKSCAN8, LRRC37A2, ODF2L, RPS6KA5, MSH5, ZKSCAN1, RP11-102M11.1, WDR27, FUBP1, RP11-231C14.4, RP11-22B23.1,
REL, GIGYF1, MMS22L, DDX17, PPIP5K2, INO80D, ZNF224, HERC2P9, KIR3DX1, UBAP1L, RAD51D, STAG3L1, GTF2IRD2, MACF1, STAG3, CENPC, ZNF519, ZC3H8, ZGRF1, CREBBP, NPIPA1, GRAMD4P3, ICE2, PRORSD1P, RBPMS2P1,
PMS1, HELB, WDR59, RP1-224A6.8, GS1-124K5.2, RNF213, IQCN, AC010240.2, FUS, PLEKHM1P1, POU2F1, LRCH3, ZNF264, USP48, CARD8, MRNIP, PUM2, PCM1, SRSF4, FRYL, ATP5PDP4, RP1-168P16.3, NR2C1, ZC3H11D, ZNF507,
CHD7, AL023806.1, ANKRD17, ZNF506, RP11-39E3.4, RP11-111M22.2, GON4L, KNOP1P2, HEMK1, RP11-157K17.5, RP11-43D4.2, DIDO1, NFAT5, PILRB, ACOT11, AC007790.4, FANCA, ZNF451, EZH2, BRWD1, TAS2R30, EWSR1, ZNF655, SUPT7L, MON2
